# nuclear outer membrane-endoplasmic reticulum membrane network

Organism: Canis lupus familiaris
Source: Gene Ontology annotations
Aspect: cellular component
Further genes annotated only to more specific terms: 892
Evidence codes: IEA electronic annotation

The continuous network of membranes encompassing the nuclear outer membrane and the endoplasmic reticulum membrane.

Genes annotated directly (1):
- YIPF5 (Yip1 domain family member 5): located in, IEA

Identifier: GO:0042175
Synonyms: nuclear membrane-endoplasmic reticulum continuum; nuclear membrane-ER network
Parent terms: is a membrane; part of endomembrane system
Child terms with annotated genes: nuclear outer membrane (19); annulate lamellae (2); endoplasmic reticulum membrane (878); Nem1-Spo7 phosphatase complex (2)
